Organism: Escherichia coli K-12
Source: Gene Ontology annotations
Aspect: molecular function
Evidence codes: IPI physical interaction; NAS non-traceable author statement

Complexes and other annotated entities (2):
- Fructose-specific enzyme II complex: enables, IPI PMID:8626640
- Frw fuctose-like enzyme II complex: enables, NAS PMID:7773398

GO term: fructose binding
Binding to the D- or L-enantiomer of fructose, the ketohexose arabino-hex-2-ulose.
Identifier: GO:0070061
Parent terms: is a monosaccharide binding
